Organism: Homo sapiens
Source: Enrichr library Rummagene signatures
Set type: gene sets mined from supplementary tables of open-access papers
Resource: https://rummagene.com/

Labelled down (105):
- ACSS1 (acyl-CoA synthetase short chain family member 1)
- ADORA2A (adenosine A2a receptor)
- AKTIP (AKT interacting protein)
- AMPD2 (adenosine monophosphate deaminase 2)
- ARG2 (arginase 2)
- ATXN7 (ataxin 7)
- AXL (AXL receptor tyrosine kinase)
- B3GALT2 (beta-1,3-galactosyltransferase 2)
- BBC3 (BCL2 binding component 3)
- BCL11B (BCL11 transcription factor B)
- BIRC3 (baculoviral IAP repeat containing 3)
- BNIP3 (BCL2 interacting protein 3)
- CA2 (carbonic anhydrase 2)
- CASP6 (caspase 6)
- CBL (Cbl proto-oncogene)
- CBX4 (chromobox 4)
- CD3D (CD3 delta subunit of T-cell receptor complex)
- CDC6 (cell division cycle 6)
- CERK (ceramide kinase)
- CHMP7 (charged multivesicular body protein 7)
- CKAP4 (cytoskeleton associated protein 4)
- CLPP (caseinolytic mitochondrial matrix peptidase proteolytic subunit)
- CNN2 (calponin 2)
- CTC1 (CST telomere replication complex component 1)
- DAGLB (diacylglycerol lipase beta)
- DDIT3 (DNA damage inducible transcript 3)
- DDIT4 (DNA damage inducible transcript 4)
- DEXI (Dexi homolog)
- DNPH1 (2'-deoxynucleoside 5'-phosphate N-hydrolase 1)
- DUSP1 (dual specificity phosphatase 1)
- DUSP2 (dual specificity phosphatase 2)
- DUSP7 (dual specificity phosphatase 7)
- EHD1 (EH domain containing 1)
- EMP3 (epithelial membrane protein 3 (MAM blood group))
- EPHA1 (EPH receptor A1)
- FRAT2 (FRAT regulator of Wnt signaling pathway 2)
- GARRE1 (granule associated Rac and RHOG effector 1)
- IFFO2 (intermediate filament family orphan 2)
- IL27RA (interleukin 27 receptor subunit alpha)
- IRF2BP2 (interferon regulatory factor 2 binding protein 2)
- IRS2 (insulin receptor substrate 2)
- ITGA5 (integrin subunit alpha 5)
- KDM5B (lysine demethylase 5B)
- KLF13 (KLF transcription factor 13)
- KLHL21 (kelch like family member 21)
- LAT (linker for activation of T cells)
- LDLRAP1 (low density lipoprotein receptor adaptor protein 1)
- LRTM3 (leucine rich repeat transmembrane protein 3)
- MAP7D1 (MAP7 domain containing 1)
- MARCKSL1 (MARCKS like 1)
- MAZ (MYC associated zinc finger protein)
- MIDEAS (mitotic deacetylase associated SANT domain protein)
- MRPS34 (mitochondrial ribosomal protein S34)
- MRPS6 (mitochondrial ribosomal protein S6)
- MSL1 (MSL complex subunit 1)
- MYOM2 (myomesin 2)
- NET1 (neuroepithelial cell transforming 1)
- NHERF1 (NHERF family PDZ scaffold protein 1)
- NINJ1 (ninjurin 1)
- NKD1 (NKD inhibitor of Wnt signaling pathway 1)
- PDE5A (phosphodiesterase 5A)
- PGM2L1 (phosphoglucomutase 2 like 1)
- PLEKHA2 (pleckstrin homology domain containing A2)
- PLP2 (proteolipid protein 2)
- PPP1CA (protein phosphatase 1 catalytic subunit alpha)
- PPP1R14B (protein phosphatase 1 regulatory inhibitor subunit 14B)
- PTGR3 (prostaglandin reductase 3)
- QSER1 (glutamine and serine rich 1)
- RAB33A (RAB33A, member RAS oncogene family)
- RABEPK (Rab9 effector protein with kelch motifs)
- RASSF3 (Ras association domain family member 3)
- RGCC (regulator of cell cycle)
- RGS10 (regulator of G protein signaling 10)
- RGS19 (regulator of G protein signaling 19)
- SBK1 (SH3 domain binding kinase 1)
- SDCBP2 (syndecan binding protein 2)
- SEMA4C (semaphorin 4C)
- SH3BGRL3 (SH3 domain binding glutamate rich protein like 3)
- SIAH3 (siah E3 ubiquitin protein ligase family member 3)
- SIPA1 (signal-induced proliferation-associated 1)
- SKI (SKI proto-oncogene)
- SLC5A3 (solute carrier family 5 member 3)
- SLCO4A1 (solute carrier organic anion transporter family member 4A1)
- SPOCK2 (SPARC (osteonectin), cwcv and kazal like domains proteoglycan 2)
- SS18L1 (SS18L1 subunit of BAF chromatin remodeling complex)
- TCEAL9 (transcription elongation factor A like 9)
- TET3 (tet methylcytosine dioxygenase 3)
- TIPE1 (TNF alpha induced protein 8 like 1)
- TMBIM1 (transmembrane BAX inhibitor motif containing 1)
- TMEM160 (transmembrane protein 160)
- TNFRSF1A (TNF receptor superfamily member 1A)
- TNRC6C (trinucleotide repeat containing adaptor 6C)
- TSEN54 (tRNA splicing endonuclease subunit 54)
- TTC9 (tetratricopeptide repeat domain 9)
- TUBA4A (tubulin alpha 4a)
- UBL4A (ubiquitin like 4A)
- UBTF (upstream binding transcription factor)
- VSIR (V-set immunoregulatory receptor)
- WNT10A (Wnt family member 10A)
- YPEL2 (yippee like 2)
- ZBTB4 (zinc finger and BTB domain containing 4)
- ZFP69 (ZFP69 zinc finger protein)
- ZNF276 (zinc finger protein 276)
- ZNF609 (zinc finger protein 609)
- ZNF821 (zinc finger protein 821)

Gene list: PMC7605554-media-2.xlsx-DEGs Specific For Each Wave-Early Down CD4 Specific
Study: PMC7605554
